Compound: PERGOLIDE MESYLATE
Species: Homo sapiens
Database: DGIdb

Targets (7):
- DRD1 (dopamine receptor D1): agonist; ChEMBL
- KCNH2 (potassium voltage-gated channel subfamily H member 2): DTC
- DRD5 (dopamine receptor D5): agonist; ChEMBL
- DRD2 (dopamine receptor D2): agonist; ChEMBL
- DRD3 (dopamine receptor D3): agonist; ChEMBL, DTC
- ERG (ETS transcription factor ERG): DTC
- DRD4 (dopamine receptor D4): agonist; ChEMBL
